GO term: small-subunit processome
Species: Nakaseomyces glabratus CBS 138
Database: Gene Ontology annotations
Description: A large ribonucleoprotein complex that is an early preribosomal complex. In S. cerevisiae, it has a size of 80S and consists of the 35S pre-rRNA, early-associating ribosomal proteins most of which are part of the small ribosomal subunit, the U3 snoRNA and associated proteins.
Identifier: GO:0032040
Synonyms: small subunit processome; SSU processome
Parent terms: is a preribosome; is a nuclear protein-containing complex; part of nucleolus
Aspect: cellular component
Evidence codes: IEA electronic annotation

Genes annotated directly (1):
- CAGL0J08844g: part of, IEA
